Urinary Schistosomiasis
Homo sapiens, Harmonizome dataset DisGeNET Gene-Disease Associations

A schistosomiasis that involves parasitic infection of the urinary tract caused by a digenetic trematode Schistosoma haematobium causing cystitis, ureteritis, fibrosis of the bladder and haematuria, which can progress to bladder cancer. (Human Disease Ontology, DOID_1394)

Link: https://www.disgenet.org/browser/0/1/0/C1704430
Set type: disease
Association: gene-disease associations curated from genetic association studies
Measurement: genetic association by data aggregation from genome-wide association and other genetic association studies

Genes (10):
- COLEC11 (collectin subfamily member 11)
- FCN2 (ficolin 2)
- IL4 (interleukin 4)
- LAMP3 (lysosome associated membrane protein 3)
- LEP (leptin)
- LSAMP (limbic system associated membrane protein)
- MASP2 (MBL associated serine protease 2)
- MBL2 (mannose binding lectin 2)
- PPIG (peptidylprolyl isomerase G)
- TP53 (tumor protein p53)
